Disease: idiopathic juvenile osteoporosis
Species: Homo sapiens
Database: GenCC gene-disease validity submissions
Identifier: MONDO:0019409

Genes (1):
- WNT1 (Wnt family member 1): limited (autosomal dominant, Ambry Genetics); strong (autosomal dominant, Labcorp Genetics (formerly Invitae)) PMID:23499309 PMID:23656646; strong (autosomal dominant, PanelApp Australia) PMID:23499309 PMID:23499310
